Phenotype: abnormal juxtaglomerular cell morphology
Species: Mus musculus
Database: Mouse Genome Informatics, Mammalian Phenotype annotations of single-gene genotypes
Description: any structural anomaly of the specialized smooth muscle cells that synthesize, store, and secrete renin and are found in the wall of each afferent arteriole of a kidney glomerulus near its point of entry adjacent to a macula densa; J-G cells are distinguished by their granulated cytoplasm and play a critical role in the renin-angiotensin system and thus in renal autoregulation
Identifier: MP:0011300
Synonyms: abnormal (renal) granular cell morphology; abnormal J-G cell morphology
Parent terms: is a abnormal juxtaglomerular apparatus morphology
Child terms with annotated genes: juxtaglomerular cell hyperplasia (3)

Genes whose perturbation gives this phenotype (3):
- Bdkrb2 (bradykinin receptor, beta 2): Bdkrb2<tm1Jfh>/Bdkrb2<tm1Jfh> PMID:11015607
- Nr3c2 (nuclear receptor subfamily 3, group C, member 2): Nr3c2<tm1Gsc>/Nr3c2<tm1Gsc> PMID:9689096
- Ren1 (renin 1 structural): Ren1<tm3Gom>/Ren1<tm3Gom> PMID:14563659; Ren1<tm3Gom>/Ren1<+> PMID:14563659; Ren1<tm1Afu>/Ren1<tm1Afu> PMID:10617578; 2 more

Further genes annotated to more specific terms (3):
Wt1 Clcnkb Agtr1a
